replication fork
Dictyostelium discoideum, Gene Ontology annotations

The Y-shaped region of a replicating DNA molecule, resulting from the separation of the DNA strands and in which the synthesis of new strands takes place. Also includes associated protein complexes.

Identifier: GO:0005657
Parent terms: is a cellular anatomical structure; part of chromosome
Child terms with annotated genes: DNA replication factor C complex (5); replisome (9); nuclear replication fork (14)
Aspect: cellular component
Evidence codes: IBA biological aspect of ancestor; IEA electronic annotation; ISS sequence or structural similarity

Genes annotated directly (5):
- xrcc2 (AAA ATPase domain-containing protein): is active in, IBA | located in, IEA
- DDB_G0285287 (hypothetical protein): is active in, IBA
- polD1 (DNA polymerase delta catalytic subunit): located in, IEA
- DDB_G0284507 (hypothetical protein): is active in, IBA
- DDB_G0283189 (hypothetical protein): located in, ISS

Further genes annotated to more specific terms (18):
rfc5, DDB_G0284731, DG1080, polA1, DDB_G0287103, DDB_G0294609, rfc1, polA3, DDB_G0285853, rfc3, rfa1, polA2, DDB_G0274965, DDB_G0288209, polD2, DDB_G0267904, rfc2, rfc4
